claspin
Homo sapiens, Harmonizome dataset GeneRIF Biological Term Annotations

Set type: biological term
Association: gene-biological term associations from literature-supported statements describing functions of genes
Measurement: association by literature curation

Genes (22):
- CSNK1G1 (casein kinase 1 gamma 1)
- PPP2R1A (protein phosphatase 2 scaffold subunit Aalpha)
- TIMELESS (timeless circadian regulator)
- CDC7 (cell division cycle 7)
- TP53 (tumor protein p53)
- PLK1 (polo like kinase 1)
- USP7 (ubiquitin specific peptidase 7)
- RAD9A (RAD9 checkpoint clamp component A)
- CLSPN (claspin)
- ATR (ATR checkpoint kinase)
- TIPIN (TIMELESS interacting protein)
- RAD17 (RAD17 checkpoint clamp loader component)
- RPA1 (replication protein A1)
- TOPBP1 (DNA topoisomerase II binding protein 1)
- PPP2CB (protein phosphatase 2 catalytic subunit beta)
- ATM (ATM serine/threonine kinase)
- CHEK1 (checkpoint kinase 1)
- IKBKB (inhibitor of nuclear factor kappa B kinase subunit beta)
- CASP7 (caspase 7)
- STAT3 (signal transducer and activator of transcription 3)
- BRCA1 (BRCA1 DNA repair associated)
- NFKB1 (nuclear factor kappa B subunit 1)
